Organism: Danio rerio
Source: Alliance of Genome Resources curated wild-type expression
Aspect: zebrafish anatomy

Genes expressed here (21):
- ache (acetylcholinesterase (Yt blood group)): (Hatching:Long-pec, RNA in situ) PMID:29371671
- celsr1b (cadherin EGF LAG seven-pass G-type receptor 1b): (Pharyngula:Prim-15, RNA in situ) PMID:35213071
- celsr3 (cadherin, EGF LAG seven-pass G-type receptor 3): (Pharyngula:Prim-15, RNA in situ) PMID:35213071; (Pharyngula:Prim-5, RNA in situ) PMID:35213071; 1 more
- dcc (DCC netrin 1 receptor): (Segmentation:14-19 somites, RNA in situ) PMID:11677060
- dnm1a (dynamin 1a): (Pharyngula:Prim-5, RNA in situ) PMID:37031448
- dpysl2b (dihydropyrimidinase like 2b): (Segmentation:26+ somites, RNA in situ) PMID:16168718; (Segmentation:20-25 somites, RNA in situ) PMID:16168718; 1 more
- gabra1 (gamma-aminobutyric acid type A receptor subunit alpha1): (Pharyngula:Prim-5, RNA in situ) PMID:29702678
- gria1a (glutamate ionotropic receptor AMPA type subunit 1a): (Pharyngula:Prim-5, RNA in situ) PMID:18224707
- gria1b (glutamate ionotropic receptor AMPA type subunit 1b): (Pharyngula:Prim-5, RNA in situ) PMID:18224707
- gria2a (glutamate ionotropic receptor AMPA type subunit 2a): (Pharyngula:Prim-5, RNA in situ) PMID:18224707
- gria2b (glutamate ionotropic receptor AMPA type subunit 2b): (Pharyngula:Prim-5, RNA in situ) PMID:18224707
- nlgn2a (neuroligin 2a): (Pharyngula:Prim-5, RNA in situ) PMID:20063411
- nlgn2b (neuroligin 2b): (Pharyngula:Prim-5, RNA in situ) PMID:20063411
- nlgn3a (neuroligin 3a): (Pharyngula:Prim-5, RNA in situ) PMID:20063411
- nlgn3b (neuroligin 3b): (Pharyngula:Prim-5, RNA in situ) PMID:20063411
- nlgn4xb (neuroligin 4 X-linked b): (Pharyngula:Prim-5, RNA in situ) PMID:20063411
- plxna4 (plexin A4): (Pharyngula:Prim-15, RNA in situ) PMID:16168718; (Segmentation:26+ somites, RNA in situ) PMID:16168718
- robo1 (roundabout, axon guidance receptor, homolog 1 (Drosophila)): (Segmentation:26+ somites, RNA in situ) PMID:18061159
- robo2 (roundabout, axon guidance receptor, homolog 2 (Drosophila)): (Segmentation:26+ somites, RNA in situ) PMID:18061159
- robo3 (roundabout, axon guidance receptor, homolog 3 (Drosophila)): (Segmentation:26+ somites, RNA in situ) PMID:18061159
- scrt1b (scratch family zinc finger 1b): (Segmentation:20-25 somites, RNA in situ) PMID:21252910; (Pharyngula:Prim-5, RNA in situ) PMID:21252910

Structure: ventro-caudal cluster
Early-forming neural cluster of the ventral midbrain.  At 16 h, axons of the vcc grow caudally to pioneer the medial longitudinal fasciculus (MLF), which is part of the larger ventral longitudinal tract (VLT).  Later, neurons from this cluster project axons rostrally into the tract of the post-optic commissure (TPOC).
Identifier: ZFA:0007003
Synonyms: vcc; ventral caudal cluster; ventrocaudal cluster
Parent terms: is a brain nucleus; part of midbrain
